Gene set: recql4
Species: Homo sapiens
Database: Harmonizome dataset GeneRIF Biological Term Annotations
Description: RecQ protein-like 4. The protein encoded by this gene is a DNA helicase that belongs to the RecQ helicase family. DNA helicases unwind double-stranded DNA into single-stranded DNAs and may modulate chromosome segregation. This gene is predominantly expressed in thymus and testis. Mutations in this gene are associated with Rothmund-Thomson, RAPADILINO and Baller-Gerold syndromes. [provided by RefSeq, Jan 2010] (NCBI Entrez Gene Database, 9401)
Set type: biological term
Association: gene-biological term associations from literature-supported statements describing functions of genes
Measurement: association by literature curation

Genes (9):
- MCM10 (minichromosome maintenance 10 replication initiation factor)
- POLG (DNA polymerase gamma, catalytic subunit)
- WDHD1 (WD repeat and HMG-box DNA binding protein 1)
- EP300 (EP300 lysine acetyltransferase)
- XRCC5 (X-ray repair cross complementing 5)
- XRCC6 (X-ray repair cross complementing 6)
- BLM (BLM RecQ like helicase)
- TP53 (tumor protein p53)
- RECQL4 (RecQ like helicase 4)
